Pathway: C-type lectin receptors (CLRs)
Species: Rattus norvegicus
Database: Reactome, Enrichment Map gene sets
Identifier: R-RNO-5621481.1
Note: members projected from human orthologs

Genes (86):
Nfatc1, Psmd1, Psma3, Fbxw11, Psma6, Kras, Psmd11, Chuk, Tab1, Nras, Syk, Skp1, Psmb4, Rps27a, Map3k7, Raf1, Psmb6l1, Pak1, Ube2m, Cul1, Nfatc2, Card9, Il1b, Psmd2, Psmd8,
Tab3, Ubc, Malt1, Ubbl1, Fcer1g, Psmd3, Nfatc3, Relb, Tab2, Psmb1, Lyn, Rela, Pak3, Psmc6, Plcg2, Psmd12, Psma5, Psmc2, Bcl10, Src, Clec7a, Btrc, Psmc3, Calm3, Icam2,
Uba3, Psmd13, Psmb6, Psmc1, Psma4, Clec4e, Ikbkb, Pak2, Pycard, Map3k14, Hras, Ubb, Adrm1, Psmc5, Prkcd, Psmd14, Psmd6, Psma2, Psmb3, Psmb5, Ppp3r1, Ppp3ca, Cd209a, Psmb2, Psmb7,
Ikbkg, Casp8, Ppp3cb, Psma1, Clec4d, Psma7, Traf6, Fyn, Psmc4, Nfkb2, Psmd7
